Gene list: ceacam1
Organism: Homo sapiens
Source: Harmonizome dataset GeneRIF Biological Term Annotations
Set type: biological term
Association: gene-biological term associations from literature-supported statements describing functions of genes
Measurement: association by literature curation
carcinoembryonic antigen-related cell adhesion molecule 1 (biliary glycoprotein). This gene encodes a member of the carcinoembryonic antigen (CEA) gene family, which belongs to the immunoglobulin superfamily. Two subgroups of the CEA family, the CEA cell adhesion molecules and the pregnancy-specific glycoproteins, are located within a 1.2 Mb cluster on the long arm of chromosome 19. Eleven pseudogenes of the CEA cell adhesion molecule subgroup are also found in the cluster. The encoded protein was originally described in bile ducts of liver as biliary glycoprotein. Subsequently, it was found to be a cell-cell adhesion molecule detected on leukocytes, epithelia, and endothelia. The encoded protein mediates cell adhesion via homophilic as well as heterophilic binding to other proteins of the subgroup. Multiple cellular activities have been attributed to the encoded protein, including roles in the differentiation and arrangement of tissue three-dimensional structure, angiogenesis, apoptosis, tumor suppression, metastasis, and the modulation of innate and adaptive immune responses. Multiple transcript variants encoding different isoforms have been reported, but the full-length nature of all variants has not been defined. [provided by RefSeq, May 2010] (NCBI Entrez Gene Database, 634)

Genes (36):
COLEC12, CTNNB1, CEACAM6, FAS, HNRNPM, FUT9, CEACAM20, KLRK1, CSF3, PLAU, SOX2, ITGAV, CEACAM3, HNRNPL, MMP9, POLDIP2, SOX9, PIK3CG, ANXA2, CEACAM1, CXCL14, HGF, ITGB3, SPP1, RELA,
CEACAM5, CEACAM8, CD209, ZAP70, FN1, PROX1, HNRNPA1, GC, HAVCR2, CD19, FLT4
